GO term: neutrophil extracellular trap formation
Species: Homo sapiens
Database: Gene Ontology annotations
Description: The aggregation, arrangement and bonding together of a set of components to form a neutrophil extracellular trap, a network of extracellular fibers primarily composed of DNA from neutrophils, which bind and neutralizes pathogens.
Identifier: GO:0140645
Parent terms: is a cellular component assembly
Aspect: biological process
Evidence codes: IDA direct assay; IEA electronic annotation

Genes annotated directly (4):
- ADAMTS13 (ADAM metallopeptidase with thrombospondin type 1 motif 13): involved in, IEA
- ELANE (elastase, neutrophil expressed): involved in, IDA PMID:20974816; IDA PMID:25066128; IDA PMID:28574339; IEA
- MPO (myeloperoxidase): involved in, IDA PMID:20974672; IDA PMID:20974816; IDA PMID:22902565; IDA PMID:25066128; 2 more
- PADI4 (peptidyl arginine deiminase 4): involved in, IDA PMID:19153223; IDA PMID:25622091; IDA PMID:28574339; IDA PMID:32170015; 1 more
